GOBP_MEIOTIC_CELL_CYCLE_PROCESS
Homo sapiens, MSigDB 2026.2.Hs, GO biological process

meiotic cell cycle process

Exact source: GO:1903046

Members (197):
MSH5, SKA2, FMN2, PTEN, MOS, MAPK15, TEX12, NPM2, MLH1, PRDM9, ANKRD31, CDC25A, PKMYT1, KASH5, SIRT7, HORMAD2, PLCB1, CYP26B1, TDRD12, GOLGA2, REC114, ATM, SPIRE1, NCAPH2, WASHC5,
KNL1, NUF2, TTK, TDRKH, ZNF541, MEIKIN, FANCD2, WEE2, CENPX, DDB1, FOXJ2, SYCP3, KCTD19, TEX15, RAD51AP1, SFR1, LSM14B, HUS1B, SYCP1, RAD51B, ERCC4, ANKLE1, KATNAL2, BRDT, SGO2,
SLC25A31, HFM1, PSMC3IP, HSPA2, TOP2B, SHOC1, CENPS, SYCP2, NPPC, UBR2, RAD1, DDX4, CHFR, SLC2A8, ING2, SKA1, EME2, SPIRE2, NCAPD2, ZSWIM7, BRCA2, CATSPERZ, P3H4, ZWINT, SIRT2,
PTTG2, SUN1, C14orf39, NPR2, TESMIN, TUBG1, CDC25B, RMI1, MSH4, TEX19, RAD51C, AURKA, FBXO5, EREG, RAD51, STRA8, TRIP13, CCNA1, NANOS2, NDC80, SGO1, NCAPD3, SPIDR, ZSCAN21, OOEP,
HORMAD1, RAD54B, PTTG3P, C1orf146, PMS2, EME1, MEIOSIN, PSMA8, DMRT1, BAG6, RNF212B, SWI5, MLH3, ESPL1, SYCE1L, FBXO43, TEX14, TOP6BL, GSK3B, STAG3, EDNRA, CDC25C, DMC1, SKP1, TAF1L,
SLX4, PTTG1, BRME1, RBM46, RAD21, ORC4, SPDYA, RAD51D, MYBL1, INCENP, MAEL, SHCBP1L, SPO11, MEIOB, RNF212, MEIOC, HSF5, USP17L2, YTHDF2, FIGNL1, HSF2BP, CDC20, TERB1, TERB2, M1AP,
KLHDC3, CNTD1, PDIK1L, SYCE1, RAD54L, MSH6, MEI4, SMC4, MRE11, FIRRM, RAB24, MND1, REDIC1, TUBG2, CCNB1IP1, TOP2A, SYCE2, TEX11, IHO1, SPATA22, ASZ1, BTBD18, NCAPH, MOV10L1, TDRD9,
RPL10L, HUS1, EDN1, MARF1, RAD50, TRIM75, DNMT3L, ZCWPW1, FBXO47, SKA3, TUBB8, FOXJ3, MAJIN, BRIP1, SYCE3, C9orf78, MUS81, REC8, STK35, DCAF13, FANCM, MEI1
